Organism: Homo sapiens
Source: Harmonizome dataset GeneRIF Biological Term Annotations
Set type: biological term
Association: gene-biological term associations from literature-supported statements describing functions of genes
Measurement: association by literature curation

Genes (7):
ADM, ALDH2, APOA1, APOA5, APOC3, BRAF, ERBB2

Gene list: nondrinkers
